PMC5702304 F3
Homo sapiens, Enrichr library PFOCR Pathways 2023

Study: PMC5702304
Set type: genes read from a pathway figure of a published paper
Resource: https://pfocr.wikipathways.org/

Genes (17):
- IRAK4 (interleukin 1 receptor associated kinase 4)
- IRF3 (interferon regulatory factor 3)
- IRF7 (interferon regulatory factor 7)
- MYD88 (MYD88 innate immune signal transduction adaptor)
- TAB2 (TGF-beta activated kinase 1 (MAP3K7) binding protein 2)
- TAB3 (TGF-beta activated kinase 1 (MAP3K7) binding protein 3)
- TIRAP (TIR domain containing adaptor protein)
- TLR1 (toll like receptor 1)
- TLR10 (toll like receptor 10)
- TLR2 (toll like receptor 2)
- TLR3 (toll like receptor 3)
- TLR4 (toll like receptor 4)
- TLR6 (toll like receptor 6)
- TLR7 (toll like receptor 7)
- TLR8 (toll like receptor 8)
- TLR9 (toll like receptor 9)
- TRAF3 (TNF receptor associated factor 3)
